# protein O-linked glycosylation via glucose

Organism: Danio rerio
Source: Gene Ontology annotations
Aspect: biological process
Evidence codes: IEA electronic annotation; ISS sequence or structural similarity

A glycoprotein biosynthetic process starting with the covalent linkage of a glucose via a beta-glycosidic bond to the oxygen atom of a serine, threonine or tyrosine side chain in a protein, which can be further elongated with the sequential addition of sugar units resulting in the formation of a protein O-linked glycan.

Genes annotated directly (3):
- gxylt1a (glucoside xylosyltransferase 1a): involved in, IEA
- gxylt1b (glucoside xylosyltransferase 1b): involved in, ISS; IEA
- poglut2 (protein O-glucosyltransferase 2): involved in, ISS

Identifier: GO:0180059
Parent terms: is a protein O-linked glycosylation
